Organism: Homo sapiens
Source: Enrichr library PFOCR Pathways 2023
Set type: genes read from a pathway figure of a published paper
Resource: https://pfocr.wikipathways.org/

Genes (9):
- VWF (von Willebrand factor)
- TLR4 (toll like receptor 4)
- IL6R (interleukin 6 receptor)
- TLR7 (toll like receptor 7)
- CXCL10 (C-X-C motif chemokine ligand 10)
- CCR2 (C-C motif chemokine receptor 2)
- CXCL8 (C-X-C motif chemokine ligand 8)
- CCL12
- CCL2 (C-C motif chemokine ligand 2)

Gene list: PMC7849620 F4
Study: PMC7849620
